# Folic acid (HMDB00121)

Organism: Homo sapiens
Source: Enrichr library HMDB Metabolites
Set type: enzymes and proteins linked to a metabolite
Resource: http://www.hmdb.ca/downloads

Genes (11):
DHFR, FOLR1, FOLR2, FOLR3, FTCD, GNMT, IZUMO1R, MTHFS, SLC19A1, SLC19A2, SLC25A32
